Organism: Sus scrofa
Source: Gene Ontology annotations
Aspect: biological process
Evidence codes: IBA biological aspect of ancestor; IEA electronic annotation

Genes annotated directly (3):
- SLC38A3 (solute carrier family 38 member 3): involved in, IEA
- SLC38A5 (solute carrier family 38 member 5): involved in, IBA; IEA
- SLC66A1 (solute carrier family 66 member 1): involved in, IEA

Further genes annotated to more specific terms (1):
- SLC15A4 (solute carrier family 15 member 4)

GO term: L-histidine transmembrane transport
The directed movement of L-histidine across a membrane.
Identifier: GO:0089709
Parent terms: is a aromatic amino acid transport; is a azole transmembrane transport; is a L-alpha-amino acid transmembrane transport
Child terms with annotated genes: L-histidine transmembrane export from vacuole (1)
